Tumor antigen NGcGM3 (NGcGM3)
Therapeutic Target Database, clinical trial target

Synonyms: Tumor antigen N-glycolyl-GM3

Drugs by highest clinical status
Phase 2: Racotumomab (modulator)
